Gene set: hsa-miR-340-5p
Species: Homo sapiens
Database: Harmonizome dataset MiRTarBase microRNA Targets
Link: http://mirtarbase.mbc.nctu.edu.tw/php/detail.php?mirtid=MIRT005458
Set type: microRNA
Association: target gene-microRNA associations from low-throughput or high-throughput microRNA targeting studies
Measurement: association by data aggregation

Genes (123):
ZCCHC2 MPHOSPH9 ZFYVE26 SYPL1 GID8 KCNK1 LRPPRC TNFRSF10B CDC23 TMEM138 FBXL3 REV3L ZNF83 ECH1 FBXO21 PDE4D KAT6B ANKRD9 LIMS1 DDX5 PLAG1 SKI ACIN1 ANKRD40 LYSMD3
SCML2 LMNA PPP1R14C BTBD10 LEPROT KIF11 NET1 SPIN4 GK5 SZRD1 EFHD2 TLNRD1 CTTN ANKRD29 LPCAT1 OTUD1 SLX4 ITPR1 UBE2Z NEK7 CHMP4B DEPDC1 CD46 BCL10 SLC16A14
GPX8 CSDE1 CRY2 POGLUT3 RFWD3 BTG3 RNF11 TLX1 MET CYP1B1 TES ZNF35 BCL2L11 RAB5B HOXA5 DCTN5 SLC7A11 AMOT KYAT3 NKRF ZIC5 TMEM245 CREBZF SIVA1 QSOX2
TUBB3 SLC39A7 OSBPL1A CAPRIN2 SAMD12 NUP50 TXLNG HOXA9 RIT1 GALNT3 ID4 BBS10 ATP1A1 MCMBP ZFHX3 PIM3 KLF10 ACSL3 PELI1 KCTD20 KLHL42 BCL11A MYLIP ZNF107 BIVM
SERTAD2 HECTD2 ATXN1 MINPP1 LTAP1 NUFIP2 YIPF2 C1orf198 SHCBP1 SOX4 SMC3 HSDL1 ARHGAP12 PTPDC1 APPL1 LBR SLC35G1 RBM8A KIAA1586 ZNF776 ELAVL1 ASF1A SOWAHC
